Organism: Homo sapiens
Source: Enrichr library DisGeNET
Set type: genes associated with a disease
Resource: https://www.disgenet.org

Genes (79):
- ABCB11 (ATP binding cassette subfamily B member 11)
- ADAM17 (ADAM metallopeptidase domain 17)
- AIRE (autoimmune regulator)
- AKR1B1 (aldo-keto reductase family 1 member B)
- ALG8 (ALG8 alpha-1,3-glucosyltransferase)
- ALK (ALK receptor tyrosine kinase)
- ANXA1 (annexin A1)
- APELA (apelin receptor early endogenous ligand)
- APRT (adenine phosphoribosyltransferase)
- ATG16L1 (autophagy related 16 like 1)
- ATN1 (atrophin 1)
- BAX (BCL2 associated X, apoptosis regulator)
- BCL2 (BCL2 apoptosis regulator)
- BRD2 (bromodomain containing 2)
- CASP3 (caspase 3)
- CCN2 (cellular communication network factor 2)
- CD44 (CD44 molecule (IN blood group))
- CFTR (CF transmembrane conductance regulator)
- DBA2 (Diamond-Blackfan anemia 2)
- DDIT3 (DNA damage inducible transcript 3)
- EPCAM (epithelial cell adhesion molecule)
- FHL5 (four and a half LIM domains 5)
- FOXP3 (forkhead box P3)
- G6PC1 (glucose-6-phosphatase catalytic subunit 1)
- GCG (glucagon)
- GNE (glucosamine (UDP-N-acetyl)-2-epimerase/N-acetylmannosamine kinase)
- GPBAR1 (G protein-coupled bile acid receptor 1)
- GZMB (granzyme B)
- HGF (hepatocyte growth factor)
- HSH2D (hematopoietic SH2 domain containing)
- HSP90B1 (heat shock protein 90 beta family member 1)
- ID2 (inhibitor of DNA binding 2)
- IL10 (interleukin 10)
- IL12RB1 (interleukin 12 receptor subunit beta 1)
- IL15 (interleukin 15)
- IL2 (interleukin 2)
- IL5 (interleukin 5)
- IL6 (interleukin 6)
- KRT20 (keratin 20)
- LMNB1 (lamin B1)
- LTBR (lymphotoxin beta receptor)
- MICA (MHC class I polypeptide-related sequence A)
- MIR150 (microRNA 150)
- MIR342 (microRNA 342)
- MUC1 (mucin 1, cell surface associated)
- MUC2 (mucin 2, oligomeric mucus/gel-forming)
- MUC5AC (mucin 5AC, oligomeric mucus/gel-forming)
- MYO5B (myosin VB)
- NOD2 (nucleotide binding oligomerization domain containing 2)
- NOS2 (nitric oxide synthase 2)
- NOS3 (nitric oxide synthase 3)
- NPS (neuropeptide S)
- NPSR1 (neuropeptide S receptor 1)
- PHB1 (prohibitin 1)
- PLG (plasminogen)
- PPIF (peptidylprolyl isomerase F)
- PTPN2 (protein tyrosine phosphatase non-receptor type 2)
- REG1B (regenerating family member 1 beta)
- SAMD9 (sterile alpha motif domain containing 9)
- SCAP (SREBF chaperone)
- SERPINE1 (serpin family E member 1)
- SGO1 (shugoshin 1)
- SI (sucrase-isomaltase)
- SLC10A2 (solute carrier family 10 member 2)
- SLC26A3 (solute carrier family 26 member 3)
- SLC9A3 (solute carrier family 9 member A3)
- SLCO2A1 (solute carrier organic anion transporter family member 2A1)
- SOD2 (superoxide dismutase 2)
- STAT3 (signal transducer and activator of transcription 3)
- STAT5B (signal transducer and activator of transcription 5B)
- TGFB1 (transforming growth factor beta 1)
- TGM2 (transglutaminase 2)
- TLR4 (toll like receptor 4)
- TNF (tumor necrosis factor)
- TNFRSF1A (TNF receptor superfamily member 1A)
- TNFRSF1B (TNF receptor superfamily member 1B)
- TNFRSF8 (TNF receptor superfamily member 8)
- TTC7A (tetratricopeptide repeat domain 7A)
- USH1C (USH1 protein network component harmonin)

Gene list: Intestinal Diseases
